Disease: Gaucher's disease perinatal lethal
Species: Drosophila melanogaster
Database: Alliance of Genome Resources disease annotations
Description: A Gaucher's Disease characterized by perinatal lethality and rapid progression of neurological deterioration that has material basis in homozygous or compound heterozygous mutation in the GBA1 gene on chromosome 1q22.
Identifier: DOID:0110960
Synonyms: Gaucher disease, collodion type; Gaucher disease, fetal; GAUCHER DISEASE, PERINATAL LETHAL
Parent terms: is a Gaucher's disease
Evidence codes: IEA electronic annotation

Associated genes (2):
- Gba1a (Glucocerebrosidase 1a): implicated via orthology, IEA based on GBA1 (Hsa)
- Gba1b (Glucocerebrosidase 1b): implicated via orthology, IEA based on GBA1 (Hsa)
